Organism: Caenorhabditis elegans
Source: Gene Ontology annotations
Aspect: molecular function
Evidence codes: IBA biological aspect of ancestor; IEA electronic annotation

Genes annotated directly (4):
- B0024.11: enables, IEA
- pus-1: enables, IBA; IEA
- tag-124: enables, IBA; IEA
- Y73B6BL.29: enables, IBA

Further genes annotated to more specific terms (1):
Y48C3A.20

GO term: tRNA pseudouridine synthase activity
Catalysis of the reaction: tRNA uridine = tRNA pseudouridine. Conversion of uridine in a tRNA molecule to pseudouridine by rotation of the C1'-N-1 glycosidic bond of uridine in RNA to a C1'-C5.
Identifier: GO:0106029
Synonyms: transfer ribonucleate pseudouridine synthetase activity; transfer RNA pseudouridine synthetase activity; tRNA-pseudouridine synthase activity; tRNA-uridine isomerase activity; tRNA-uridine uracilmutase activity
Parent terms: is a pseudouridine synthase activity; is a catalytic activity, acting on a tRNA
Child terms with annotated genes: tRNA pseudouridine(38-40) synthase activity (2); tRNA pseudouridine(55) synthase activity (1)
